Transcription factor: ISX (intestine specific homeobox)
Species: Homo sapiens
Database: ChEA3 tissue library, osteoblast
Content: genes co-expressed with the factor in samples of this tissue

Co-expressed genes (300):
RP11-652G5.1, BP-2168N6.3, AC073610.5, RP1-137F1.3, CXCL17, AC123900.2, HTR1A, AC008834.2, CST9LP2, AK6P2, IGHV3OR16-11, MTND4P28, RAC1P6, RP11-797H7.6, SMCO4P1, ABITRAMP1, RP11-366M4.6, AC093166.3, RP11-159K7.1, RP11-483E23.4, RP11-454P7.1, RP11-366M4.18, RP5-1009N12.1, RP11-166N6.3, AC073109.2,
SULT1D1P, RP1-172H20.4, AC006499.3, RPL7AP3, SLC22A8, AC011295.1, OCM2, RP11-553L6.3, RP3-400B16.2, AC073264.6, RP11-452K20.1, BARHL2, RPL39P3, TKTL2, NUS1P3, NLRP7, KRT17P3, RPS7P5, RP13-228J13.10, GSTA7P, RP11-126O22.4, SPATA31C2, RP11-126O22.7, CACYBPP2, RP11-1221G12.2,
RAX, RPL7P30, ACE3P, RAC1P9, TGIF2LX, OR5A1, KRT8P48, RP11-15E1.6, RP5-875O13.6, RP11-224P11.1, FXYD6P1, KRTAP5-5, CTB-14A14.2, RP11-440J4.2, RP11-321E2.6, KRT18P6, RP11-795H16.2, KRTAP13-3, NTSR2, AC005237.2, RP11-525E9.1, CXorf49, CXorf49B, PRSS59P, DDX43P1,
OR6V1, CICP26, SLC25A51P1, COTL1P2, AADACL4, AC003958.1, KRT41P, ESPNP, AC016908.1, ADIPOR1P2, ANKRD26P3, CRYGEP, CTC-344H19.6, CTC-394G3.2, CTD-2026D23.1, HNRNPH3P1, MTND6P25, OR1D2, OR2AJ1, OR4F14P, OR5D13, OR7A11P, OR7E85P, OR7H1P, OR8B12,
RP11-197P3.1, RP11-307N16.7, RP11-758H6.1, RP11-796L2.1, RP4-775D17.1, SDHDP1, VN1R96P, XXBAC-BPG118E17.10, SPDYE11, FAM166AP9, FAM181A, OR11G1P, RP4-552O12.1, PKD1L2, AC079807.1, OR2T7, RP11-1094M14.8, PAICSP2, FAM166AP6, DRD3, CTD-2571E19.3, CT45A5, TRMT9B, UBTFL6, PDE3B,
RP3-495O10.1, GARIN3, PFN3, ENPP7, FGFBP1, OR4F16, OR4F29, HTR1E, ELF3, LRRC74A, EHD3, OR10B1P, MYLKP1, RP11-366M4.8, KCNJ8, SDR42E1P4, SPDYE9, SEMA4D, RP11-738O11.13, OR55B1P, DAPK2, RP11-815J4.5, MMP8, ABCC9, GOLGA2P2Y,
RPL36P2, MEI1, CTB-23I7.3, RP11-533K11.1, UNC93B3, MBL1P, DNAJC8P1, ZNF646P1, RP11-126O22.6, SLC38A9, BRINP2, TRABD2A, KIR2DL3, PTGER4P2, MTATP6P4, OR8B8, ASTN1, UBE2Q2P11, OR7E4P, SNRPEP9, CHRDL1, RP11-407N17.3, OR7D4, IRX1P1, AC027612.3,
NDUFA5P11, RASL11B, RP11-443I9.1, RP11-79P5.10, PLB1, AC008132.13, AC110620.1, RP11-328J14.2, BHLHE22, FOXN1, OR4N1P, PRAMEF11, RETNLB, REXO1L2P, RIPOR3, EPHB6, PRKG2, CNNM1, OR1L4, SUOX, CYP7B1, CRABP1, IL3, RP11-630I5.1, GOLGA2P6,
RP11-578F21.9, RP3-461F17.2, RPS10P21, RP11-192N10.2, CACNA1A, APCDD1, GPATCH11P1, CDCA4P2, CRYGFP, CTC-311G1.1, CTC-518B2.8, CTD-2195M18.2, DNM1P49, EIF4A3P1, GNL2P1, HMGB1P38, HSFY1P1, IGHV3-29, OR2G6, OR3A5P, OR4C5, OR4C50P, OR51A5P, OR51N1P, OR52M1,
OR52Z1, OR5BC1P, OR5D15P, OR6Q1, RP11-25D10.1, RP11-344A7.1, RP11-345K9.3, RP11-361A21.3, RP11-87O11.1, RP4-604G5.3, S100A12, SLITRK2, VN1R10P, VN1R33P, VN1R66P, ZFRP1, FAM90A21P, RBM17P1, RGMA, RP11-536P16.5, MARCHF10, SORBS1, UCN3, SHC3, RP11-274J15.2,
ADH1B, PA2G4P3, RP11-807H22.5, RP11-755J8.1, TRIM6-TRIM34, AC114755.3, KRTAP4-6, OR2L5, MCFD2P1, SOD2, RP11-397E7.1, ADH1A, OSR2, KRT82, ADH1C, CLUHP3, RP11-536P16.2, CYB5A, TAS2R38, CTD-2510F5.6, DOC2A, OR4M1, OR7E66P, CFC1, LCT,
RP11-795A2.2, GALNT15, SOD3, NOL4, CFAP126, ADRA1B, RP11-644F5.17, GET1P1, GPR139, RP11-1348G14.7, PSMA6P4, RP11-192H23.4, RP11-561N12.6, CCND3P2, EQTN, FAM166AP3, OR11H3P, OR56A1, PRAMEF22, SRD5A1P1, CHTF8P1, LINC02572, ZNF519P3, AC128677.3, AMDHD1
